microRNA set: phosphatidylinositol-3,4,5-trisphosphate 3-phosphatase activity (GO:0016314)
Species: Rattus norvegicus
Database: miEAA, GO Annotations indirect mature

microRNAs (9):
- rno-miR-144-3p
- rno-miR-26a-5p
- rno-miR-132-3p
- rno-miR-21-5p
- rno-miR-351-5p
- rno-miR-212-3p
- rno-miR-26b-5p
- rno-miR-216a-5p
- rno-miR-21-3p
